Organism: Homo sapiens
Source: DSigDB
Evidence: PubChem bioassay activity

Targets (1):
- DRD2 (dopamine receptor D2)

Compound: nicotinamide
